# ALM migration variant WBPhenotype:0000471

Organism: Caenorhabditis elegans
Source: WormEnrichr library Phenotypes WormBase 2018
Set type: genes associated with a phenotype

Genes (10):
21ur-15162, 21ur-7314, cam-1, cfz-2, cwn-1, egl-20, sax-3, sdn-1, sfrp-1, unc-73
